# decreased concentration of P-factor in growth medium

Organism: Schizosaccharomyces pombe
Source: PomBase single-locus phenotype annotations

A phenotype in which the concentration of P-factor, the mating pheromone produced by mating type plus cells, released into the growth medium is lower than normal.

Genes whose perturbation gives this phenotype (10):
- byr1 (MAP kinase kinase Byr1): ste1-OG15 (unknown, Not assayed or wild type, microscopy) PMID:1934121; ste1-K22 (unknown, Not assayed or wild type, microscopy) PMID:1934121; ste3-JM66 (unknown, Not assayed or wild type, microscopy) PMID:1934121
- byr2 (MAP kinase kinase kinase Byr2): ste8-JM86 (unknown, Not assayed or wild type, microscopy) PMID:1934121
- map3 (pheromone M-factor receptor Map3): map3-711 (unknown, cell growth assay) PMID:7900424
- med18 (mediator complex subunit Med18): sep11-556 (unknown, Not assayed or wild type, Substance quantification) PMID:10392445
- ras1 (GTPase Ras1): ste5-JM70 (unknown, Not assayed or wild type, microscopy) PMID:1934121
- srw1 (substrate-specific mitotic G1 APC coactivator Srw1/Ste9): ste9-B36 (unknown, Not assayed or wild type, microscopy) PMID:1934121
- ste11 (DNA-binding transcription factor Ste11): aff1-312 (unknown, Not assayed or wild type, microscopy) PMID:1934121
- ste4 (MAPK cascade adaptor protein Ste4): ste4-JMl04 (unknown, Not assayed or wild type, microscopy) PMID:1934121
- ste6 (RasGEF Ste6): ste6-JM75 (unknown, Not assayed or wild type, microscopy) PMID:1934121; ste6-C6 (unknown, Not assayed or wild type, microscopy) PMID:1934121
- ste7 (meiosis specific arrestin family membrane adaptor Ste7): ste7-JM83 (unknown, Not assayed or wild type, microscopy) PMID:1934121

Identifier: FYPO:0000822
Synonyms: decreased level of P-factor in growth medium; reduced concentration of P-factor in growth medium
Parent terms: is a decreased concentration of pheromone in growth medium
